# epithelial to mesenchymal transition (GO:0001837)

Organism: Danio rerio
Source: FishEnrichr library GO Biological Process 2018
Set type: genes annotated to a Gene Ontology biological process

Genes (12):
erbb2, lef1, loxl2a, loxl2b, pdgfbb, prrx1a, ptpn21, rock1, slc39a6, snai1a, stat3, tbx16
